# GDP biosynthetic process

Organism: Gallus gallus
Source: Gene Ontology annotations
Aspect: biological process
Evidence codes: IBA biological aspect of ancestor

The chemical reactions and pathways resulting in the formation of GDP, guanosine 5'-diphosphate.

Genes annotated directly (1):
- A0A8V1ACL2: involved in, IBA

Identifier: GO:0046711
Synonyms: GDP anabolism; GDP biosynthesis; GDP formation; GDP synthesis
Parent terms: is a purine ribonucleotide biosynthetic process; is a purine ribonucleoside diphosphate biosynthetic process; is a GDP metabolic process
